GO term: D-serine biosynthetic process
Species: Canis lupus familiaris
Database: Gene Ontology annotations
Description: The chemical reactions and pathways resulting in the formation of D-serine, the D-enantiomer of serine, i.e. (2R)-2-amino-3-hydroxypropanoic acid. D-serine is often formed by racemization of L-serine.
Identifier: GO:0070179
Synonyms: D-serine anabolism; D-serine biosynthesis; D-serine formation; D-serine synthesis
Parent terms: is a amino acid biosynthetic process; is a non-proteinogenic amino acid biosynthetic process
Aspect: biological process
Evidence codes: IEA electronic annotation

Genes annotated directly (3):
- A0A8I3MNV6: involved in, IEA
- DAO (D-amino acid oxidase): involved in, IEA
- SGSM2 (small G protein signaling modulator 2): involved in, IEA
